# rhabdoid cancer

Organism: Rattus norvegicus
Source: Rat Genome Database disease ontology annotations
Evidence codes: ISO sequence orthology

A childhood kidney neoplasm that is located in the kidney, liver, muscle, heart, lung, soft tissues, skin and central nervous system.

Genes annotated directly (3):
- Myc (MYC proto-oncogene, bHLH transcription factor): ISO PMID:20212451
- Pgbd5 (piggyBac transposable element derived 5): ISO from CTD PMID:28504702
- Smarcb1 (SWI/SNF related BAF chromatin remodeling complex subunit B1): ISO PMID:16528370; ISO from CTD PMID:25009291; ISO PMID:9671307

Further genes annotated to more specific terms (3):
Nras, Gpc3, Tert

Identifier: DOID:3672
Synonyms: malignant rhabdoid tumour; rhabdoid sarcoma; rhabdoid tumor; rhabdoid tumors
Parent terms: is a childhood kidney cancer; is a Complex and Mixed Neoplasms
Child terms with annotated genes: atypical teratoid rhabdoid tumor (4)
